Organism: Homo sapiens
Source: Harmonizome dataset GO Biological Process Annotations 2023
Set type: biological process
Association: gene-biological process associations from curated gene annotations
Measurement: association by literature curation

Genes (9):
SIX2, TCF21, ID2, NIPBL, PDGFRA, SOX11, RBPMS2, FOXF1, FGFR2

Gene set: embryonic digestive tract morphogenesis
The process in which the anatomical structures of the digestive tract are generated and organized during embryonic development. The digestive tract is the anatomical structure through which food passes and is processed. (Gene Ontology, GO_0048557)
Link: http://amigo.geneontology.org/amigo/term/GO_0048557
